GO term: larval wandering behavior
Species: Drosophila melanogaster
Database: Gene Ontology annotations
Description: The movement of a third instar larva through a substrate in search of a pupation site. This movement occurs without feeding and is characterized by short bursts of forward movement, separated by stops and repeated side-to-side head probes, followed normally by a change in direction.
Identifier: GO:0035180
Synonyms: larval wandering behaviour
Parent terms: is a larval locomotory behavior
Aspect: biological process
Evidence codes: IMP mutant phenotype

Genes annotated directly (2):
- amon (amontillado): involved in, IMP PMID:21138435
- EcR (Ecdysone receptor): involved in, IMP PMID:15950604
